Relations of Homo sapiens SPATA3 in MSigDB transcription factor motif sets, through Pathway Commons

SPATA3 has its expression controlled by ESRRA.